Organism: Homo sapiens
Source: Rat Genome Database disease ontology annotations
Evidence codes: EXP inferred from experiment

Genes annotated directly: EXP from CTD (4):
MUSK, RAPSN, CHRND, CHRNB1

Disease: Congenital Myasthenic Syndrome, with Facial Dysmorphism, associated with Acetylcholine Receptor Deficiency
Identifier: DOID:9008585
Parent terms: is a congenital myasthenic syndrome; is a Craniofacial Abnormalities
Child terms with annotated genes: congenital myasthenic syndrome 11 (1); congenital myasthenic syndrome 2C (1)
